Organism: Homo sapiens
Source: Enrichr library DisGeNET
Set type: genes associated with a disease
Resource: https://www.disgenet.org

Genes (14):
- CACNA1D (calcium voltage-gated channel subunit alpha1 D)
- CLN8 (CLN8 transmembrane ER and ERGIC protein)
- FIG4 (FIG4 phosphoinositide 5-phosphatase)
- GAL (galanin and GMAP prepropeptide)
- LGI1 (leucine rich glioma inactivated 1)
- MTOR (mechanistic target of rapamycin kinase)
- PHOX2B (paired like homeobox 2B)
- PNPLA8 (patatin like domain 8, phospholipase A2)
- RELN (reelin)
- SCN1A (sodium voltage-gated channel alpha subunit 1)
- STX1B (syntaxin 1B)
- TSC1 (TSC complex subunit 1)
- TSC2 (TSC complex subunit 2)
- VPS11 (VPS11 core subunit of CORVET and HOPS complexes)

Set: Complex partial seizure with impairment of consciousness
